Organism: Homo sapiens
Source: TransmiR v3, ChIP-seq

Level 1: binding at a predicted promoter (8):
- hsa-mir-99b
- hsa-mir-8089
- hsa-mir-125a
- hsa-mir-12136
- hsa-let-7e
- hsa-mir-153-2
- hsa-mir-5707
- hsa-mir-595

Level 2: binding at a promoter supported by high-throughput data (1):
hsa-mir-6866

Transcription factor: ZNF169 (zinc finger protein 169)
